# LINC01637

Organism: Homo sapiens
Source: Enrichr library lncHUB lncRNA Co-Expression
Set type: genes whose expression correlates most with the named gene across public RNA-seq samples
Resource: https://amp.pharm.mssm.edu/lnchub/

Genes (100):
IDH3G, NUDT14, SPATA2L, NAGPA, CDX2, GPR35, LSM7, MED15, ADAP1, SLC26A6, FUT5, TMEM54, ANO9, ENGASE, CCDC61, ZDHHC12, MCRIP2, TRABD, SPIRE2, CAPN10, FUT3, TMUB1, C6orf136, ESRRA, EPS8L3,
TMEM160, NOL12, UQCRC1, TMEM191C, GALE, TP53I13, SIRT7, BAIAP2L2, RIPK3, SIRT6, APOBR, KRT33A, COMTD1, CAPN15, CYBA, HPS1, BOLA2B, PIGZ, JOSD2, YDJC, ANKRD9, ATP5F1D, COX19, DGAT1, TSPO,
CDX1, STAP2, MACROD1, STXBP2, ABHD16B, ZNF524, HACL2, LZTR1, DHRS11, BOLA2, ELMO3, MRM1, ZNF575, NUDT22, RNPEPL1, BBC3, NT5C, AIFM3, MMEL1, ARRDC1, COX4I1, FAM174C, SMPD2, TPGS1, TRAPPC5,
SLX1B, ETHE1, PTGES2, PLEKHJ1, SIGIRR, THAP7, FCSK, DGKQ, SLC25A1, ABHD14B, HDAC10, NADSYN1, TMEM191B, TMEM102, ADAT3, ANTKMT, MCAT, SLX1A, MRPL23, AGPAT2, MRPS34, TPRN, ARHGAP27, ADCK5, NICOL1
